autoimmune lymphoproliferative syndrome
Homo sapiens, Alliance of Genome Resources disease annotations

A hypersensitivity reaction type IV disease that is an inherited disorder in which the body cannot properly regulate the number of immune system cells (lymphocytes). It is characterized by the production of an abnormally large number of lymphocytes. Accumulation of excess lymphocytes results in enlargement of the lymph nodes, the liver, and the spleen.

Identifier: DOID:6688
Synonyms: ALPS; autoimmune lymphoproliferative syndromes; Canale-Smith syndrome
Parent terms: is a lymphoproliferative syndrome; is a hypersensitivity reaction type IV disease; is a autoimmune disease
Child terms with annotated genes: autoimmune lymphoproliferative syndrome type 2A (1); autoimmune lymphoproliferative syndrome type 2B (1); autoimmune lymphoproliferative syndrome type 4 (1); autoimmune lymphoproliferative syndrome type 3 (1)
Evidence codes: IAGP association of genotype and phenotype; IDA direct assay; IEA electronic annotation

Associated genes (3):
- CTLA4 (cytotoxic T-lymphocyte associated protein 4): implicated, IAGP PMID:25329329; IAGP
- FAS (Fas cell surface death receptor): implicated, IAGP PMID:9028321; IDA PMID:10200300; IAGP | implicated via orthology, IEA based on Fas (Mmu)
- FASLG (Fas ligand): implicated via orthology, IEA based on Fasl (Mmu) | implicated, IAGP

Further genes annotated to more specific terms (4):
- CASP10 (caspase 10)
- NRAS (NRAS proto-oncogene, GTPase)
- CASP8 (caspase 8)
- PRKCD (protein kinase C delta)
